Hydroflumethiazide Action Pathway
Homo sapiens, PathWhiz, Enrichment Map gene sets

Identifier: PW000335

Genes (31):
ATP1A1 ATP1A2 ATP1A3 ATP1A4 ATP1B1 ATP1B2 ATP1B3 ATP1B4 CLCNKA FXYD2 NR3C2 SCNN1A SCNN1B SCNN1D SCNN1G SLC12A1 SLC12A3 SLC12A6 SLC14A2 SLC1A1 SLC22A2 SLC22A6 SLC38A4 SLC3A1 SLC3A2
SLC6A20 SLC7A5 SLC7A6 SLC7A7 SLC7A8 SLC7A9
